Eremothecium gossypii ATCC 10895: curated Gene Ontology annotations
Source: UniProt-GOA
Evidence codes: IDA direct assay; IPI physical interaction; ISS sequence or structural similarity

1,4-alpha-glucan branching enzyme activity (molecular function, GO:0003844)
- GLC3 (1,4-alpha-glucan-branching enzyme): enables, ISS

2-(3-amino-3-carboxypropyl)histidine synthase activity (molecular function, GO:0090560)
- DPH1 (2-(3-amino-3-carboxypropyl)histidine synthase subunit 1): enables, ISS; contributes to, ISS
- DPH2 (2-(3-amino-3-carboxypropyl)histidine synthase subunit 2): contributes to, ISS

2-acylglycerol O-acyltransferase activity (molecular function, GO:0003846)
- DGA1 (Diacylglycerol O-acyltransferase 1): enables, ISS

21S rRNA pseudouridine(2819) synthase activity (molecular function, GO:0160143)
- PUS5 (21S rRNA pseudouridine(2819) synthase): enables, ISS

3'-5' DNA helicase activity (molecular function, GO:0043138)
- MPH1 (ATP-dependent DNA helicase MPH1): enables, ISS

3-dehydrosphinganine reductase activity (molecular function, GO:0047560)
- TSC10 (3-ketodihydrosphingosine reductase TSC10): enables, ISS

4 iron, 4 sulfur cluster binding (molecular function, GO:0051539)
- DPH1: enables, ISS
- DPH2: enables, ISS

5'-3' DNA helicase activity (molecular function, GO:0043139)
- CHL1 (ATP-dependent DNA helicase CHL1): enables, ISS

5'-3' RNA polymerase activity (molecular function, GO:0034062)
- RPA2 (DNA-directed RNA polymerase I subunit RPA2): enables, ISS

5-aminolevulinate synthase activity (molecular function, GO:0003870)
- HEM1 (5-aminolevulinate synthase, mitochondrial): enables, ISS

ATP binding (molecular function, GO:0005524)
- AGOS_AGR101C (Meiotic recombination protein DMC1): enables, ISS

ATP hydrolysis activity (molecular function, GO:0016887)
- RAD5 (DNA-dependent ATPase/E3 ubiquitin-protein ligase RAD5): enables, ISS
- ACT1 (Actin): enables, ISS
- SPB4 (ATP-dependent rRNA helicase SPB4): enables, ISS
- RRP3 (ATP-dependent rRNA helicase RRP3): enables, ISS
- SSB1 (Ribosome-associated molecular chaperone SSB1): enables, ISS
- TEF3 (Elongation factor 3): enables, ISS
- INO80 (Chromatin-remodeling ATPase INO80): enables, ISS
- KAR2 (Endoplasmic reticulum chaperone BiP): enables, ISS
- PEX6 (Peroxisomal ATPase PEX6): enables, ISS
- SWR1 (Chromatin remodeling protein SWR1): enables, ISS
- CHL1: enables, ISS
- MPH1: enables, ISS

ATP-dependent H2AZ histone chaperone activity (molecular function, GO:0140849)
- SWR1: enables, ISS

ATP-dependent activity, acting on DNA (molecular function, GO:0008094)
- RAD5: enables, ISS

CTP-dependent diacylglycerol kinase activity (molecular function, GO:0141035)
- DGK1 (CTP-dependent diacylglycerol kinase 1): enables, ISS

D-aminoacyl-tRNA deacylase activity (molecular function, GO:0051499)
- DTD1 (D-aminoacyl-tRNA deacylase): enables, ISS

D-ribulose-phosphate 3-epimerase activity (molecular function, GO:0004750)
- RPE1 (Ribulose-phosphate 3-epimerase): enables, ISS

DNA ligase (ATP) activity (molecular function, GO:0003910)
- LIG4 (DNA ligase 4): enables, ISS

DNA polymerase activity (molecular function, GO:0034061)
- POL2 (DNA polymerase epsilon catalytic subunit A): enables, ISS

DNA strand exchange activity (molecular function, GO:0000150)
- AGOS_AGR101C: enables, ISS

GDP-Man:Man(1)GlcNAc(2)-PP-Dol alpha-1,3-mannosyltransferase activity (molecular function, GO:0004378)
- ALG2 (Alpha-1,3/1,6-mannosyltransferase ALG2): enables, ISS

GDP-Man:Man(2)GlcNAc(2)-PP-Dol alpha-1,6-mannosyltransferase activity (molecular function, GO:0102704)
- ALG2: enables, ISS

GDP-Man:Man(3)GlcNAc(2)-PP-Dol alpha-1,2-mannosyltransferase activity (molecular function, GO:0004377)
- ALG11 (GDP-Man:Man(3)GlcNAc(2)-PP-Dol alpha-1,2-mannosyltransferase): enables, ISS

GMP synthase (glutamine-hydrolyzing) activity (molecular function, GO:0003922)
- GUA1 (GMP synthase [glutamine-hydrolyzing]): enables, ISS

GTPase activity (molecular function, GO:0003924)
- TUB1 (Tubulin alpha chain): enables, ISS
- EFT1 (Elongation factor 2): enables, ISS
- AGL117C (GPN-loop GTPase 3): enables, ISS

Gly-tRNA(Ala) deacylase activity (molecular function, GO:0106026)
- DTD1: enables, ISS

L-aminoadipate-semialdehyde dehydrogenase [NAD(P)+] activity (molecular function, GO:0004043)
- LYS2 (L-2-aminoadipate reductase large subunit): enables, ISS

NADH dehydrogenase activity (molecular function, GO:0003954)
- CBR1 (NADH-cytochrome b5 reductase 1): enables, ISS

NADPH binding (molecular function, GO:0070402)
- TSC10: enables, ISS

RNA NAD+-cap (NAD+-forming) hydrolase activity (molecular function, GO:0110152)
- RAI1 (Decapping nuclease RAI1): enables, ISS

RNA binding (molecular function, GO:0003723)
- CWC15 (Pre-mRNA-splicing factor CWC15): enables, ISS
- SET1 (Histone-lysine N-methyltransferase, H3 lysine-4 specific): enables, ISS

aminopeptidase activity (molecular function, GO:0004177)
- ADL233W (Leucine aminopeptidase 2): enables, ISS

arginase activity (molecular function, GO:0004053)
- CAR1 (Arginase): enables, ISS

carbamoyl-phosphate synthase (ammonia) activity (molecular function, GO:0004087)
- CPA2 (Carbamoyl phosphate synthase arginine-specific large chain): enables, ISS

carbamoyl-phosphate synthase (glutamine-hydrolyzing) activity (molecular function, GO:0004088)
- CPA1 (Carbamoyl phosphate synthase arginine-specific small chain): enables, ISS
- CPA2: enables, ISS

ceramide binding (molecular function, GO:0097001)
- SVF1 (Ceramide-binding protein SVF1): enables, ISS

chitobiosyldiphosphodolichol beta-mannosyltransferase activity (molecular function, GO:0004578)
- ALG1 (Chitobiosyldiphosphodolichol beta-mannosyltransferase): enables, ISS

cysteine desulfurase activity (molecular function, GO:0031071)
- NFS1 (Cysteine desulfurase): enables, ISS

cytochrome-b5 reductase activity, acting on NAD(P)H (molecular function, GO:0004128)
- CBR1: enables, ISS

cytochrome-b5 reductase activity, acting on NADH (molecular function, GO:0090524)
- CBR1: enables, ISS

cytochrome-c oxidase activity (molecular function, GO:0004129)
- COX1 (Cytochrome c oxidase subunit 1): enables, ISS
- COX3 (Cytochrome c oxidase subunit 3): enables, ISS
- COX2 (Cytochrome c oxidase subunit 2): enables, ISS

dUTP diphosphatase activity (molecular function, GO:0004170)
- DUT1 (Deoxyuridine 5'-triphosphate nucleotidohydrolase): enables, ISS

diacylglycerol O-acyltransferase activity (molecular function, GO:0004144)
- DGA1: enables, ISS

diphosphomevalonate decarboxylase activity (molecular function, GO:0004163)
- MVD1 (Diphosphomevalonate decarboxylase): enables, ISS

dol-P-Man:Man(5)GlcNAc(2)-PP-Dol alpha-1,3-mannosyltransferase activity (molecular function, GO:0052925)
- ALG3 (Dol-P-Man:Man(5)GlcNAc(2)-PP-Dol alpha-1,3-mannosyltransferase): enables, ISS

dolichyl pyrophosphate Glc1Man9GlcNAc2 alpha-1,3-glucosyltransferase activity (molecular function, GO:0042283)
- ALG8 (Dolichyl pyrophosphate Glc1Man9GlcNAc2 alpha-1,3-glucosyltransferase): enables, ISS

dolichyl pyrophosphate Glc2Man9GlcNAc2 alpha-1,2-glucosyltransferase activity (molecular function, GO:0106073)
- ALG10 (Dol-P-Glc:Glc(2)Man(9)GlcNAc(2)-PP-Dol alpha-1,2-glucosyltransferase): enables, ISS

double-stranded DNA binding (molecular function, GO:0003690)
- AGOS_AGR101C: enables, ISS

endopolyphosphatase activity (molecular function, GO:0000298)
- PPN1 (Endopolyphosphatase): enables, ISS

enoyl-[acyl-carrier-protein] reductase (NADPH) activity (molecular function, GO:0141148)
- ETR1 (Enoyl-[acyl-carrier-protein] reductase, mitochondrial): enables, ISS

epoxide hydrolase activity (molecular function, GO:0004301)
- ADL233W: enables, ISS

ferrous iron binding (molecular function, GO:0008198)
- DPH3 (Diphthamide biosynthesis protein 3): enables, ISS

flavin-dependent sulfhydryl oxidase activity (molecular function, GO:0016971)
- ERO1 (Endoplasmic reticulum oxidoreductin-1): enables, ISS

glucose-6-phosphate 1-epimerase activity (molecular function, GO:0047938)
- PGI1 (Glucose-6-phosphate isomerase): enables, ISS

glucose-6-phosphate isomerase activity (molecular function, GO:0004347)
- PGI1: enables, ISS

glutaminase activity (molecular function, GO:0004359)
- CPA1: enables, ISS

glutathione-disulfide reductase (NADPH) activity (molecular function, GO:0004362)
- GLR1 (Glutathione reductase): enables, ISS

glycerophosphocholine phosphodiesterase activity (molecular function, GO:0047389)
- GDE1 (Glycerophosphocholine phosphodiesterase GDE1): enables, ISS

heme binding (molecular function, GO:0020037)
- SDH4 (Succinate dehydrogenase [ubiquinone] cytochrome b small subunit, mitochondrial): enables, ISS

histone H3K4 trimethyltransferase activity (molecular function, GO:0140999)
- SET1: enables, ISS

histone acetyltransferase activity (molecular function, GO:0004402)
- ESA1 (Histone acetyltransferase ESA1): enables, ISS

histone methyltransferase activity (molecular function, GO:0042054)
- SET5 (Histone-lysine N-methyltransferase SET5): enables, ISS

iron chaperone activity (molecular function, GO:0034986)
- DPH3: enables, ISS

iron-sulfur cluster binding (molecular function, GO:0051536)
- NAR1 (Cytosolic Fe-S cluster assembly factor NAR1): enables, ISS

isocitrate lyase activity (molecular function, GO:0004451)
- ICL1 (Isocitrate lyase): enables, ISS

mRNA dihydrouridine synthase activity (molecular function, GO:0106414)
- DUS3 (tRNA-dihydrouridine(47) synthase [NAD(P)(+)]): enables, ISS

magnesium ion transmembrane transporter activity (molecular function, GO:0015095)
- MRS2 (Mitochondrial inner membrane magnesium transporter MRS2): enables, ISS

methylisocitrate lyase activity (molecular function, GO:0046421)
- ICL1: enables, ISS

microtubule binding (molecular function, GO:0008017)
- NUF2 (Probable kinetochore protein NUF2): enables, ISS
- NDC80 (Probable kinetochore protein NDC80): enables, ISS

nicotinate riboside kinase activity (molecular function, GO:0061769)
- NRK1 (Nicotinamide riboside kinase): enables, ISS

palmitoyl-(protein) hydrolase activity (molecular function, GO:0008474)
- AGL188W (Acyl-protein thioesterase 1): enables, ISS

peptide 2-hydroxyisobutyryltransferase activity (molecular function, GO:0106226)
- ESA1: enables, ISS

peptide crotonyltransferase activity (molecular function, GO:0140064)
- ESA1: enables, ISS
- GCN5 (Histone acetyltransferase GCN5): enables, ISS

phosphoglycerate kinase activity (molecular function, GO:0004618)
- PGK1 (Phosphoglycerate kinase): enables, ISS

poly(A) RNA polymerase activity (molecular function, GO:1990817)
- TRF5 (Poly(A) RNA polymerase protein 1): enables, ISS

polynucleotide 5'-hydroxyl-kinase activity (molecular function, GO:0051731)
- GRC3 (Polynucleotide 5'-hydroxyl-kinase GRC3): enables, ISS

porphobilinogen synthase activity (molecular function, GO:0004655)
- HEM2 (Delta-aminolevulinic acid dehydratase): enables, ISS

protein binding (molecular function, GO:0005515)
- AGOS_AAR187C (Rad61 Wapl domain-containing protein): enables, IPI with UniProtKB:Q757M9 PMID:23395900; enables, IPI with UniProtKB:Q75FB3 PMID:23395900
- AGOS_AEL007W (Sister chromatid cohesion protein 1): enables, IPI with UniProtKB:Q75E93 PMID:23395900
- AGOS_AAL182W (Structural maintenance of chromosomes protein): enables, IPI with UniProtKB:Q75E93 PMID:23395900

protein serine kinase activity (molecular function, GO:0106310)
- BUD32 (EKC/KEOPS complex subunit BUD32): enables, ISS
- ATG1 (Serine/threonine-protein kinase ATG1): enables, ISS
- HOG1 (Mitogen-activated protein kinase HOG1): enables, ISS

protein-cysteine S-palmitoyltransferase activity (molecular function, GO:0019706)
- ERF2 (Palmitoyltransferase ERF2): enables, ISS

protein-lysine-acetyltransferase activity (molecular function, GO:0061733)
- ESA1: enables, ISS
- HAT1 (Histone acetyltransferase type B catalytic subunit): enables, ISS
- GCN5: enables, ISS

protein-macromolecule adaptor activity (molecular function, GO:0030674)
- YPT35 (Endosomal/vacuolar adapter protein YPT35): enables, ISS

pyridoxal phosphate binding (molecular function, GO:0030170)
- THR4 (Threonine synthase): enables, ISS

racemase and epimerase activity, acting on carbohydrates and derivatives (molecular function, GO:0016857)
- PGI1: enables, ISS

ribosylnicotinamide kinase activity (molecular function, GO:0050262)
- NRK1: enables, ISS

saccharopine dehydrogenase (NAD+, L-lysine-forming) activity (molecular function, GO:0004754)
- LYS1 (Saccharopine dehydrogenase [NAD(+), L-lysine-forming]): enables, ISS

signal peptidase activity (molecular function, GO:0009003)
- SEC11 (Signal peptidase complex catalytic subunit SEC11): enables, ISS

single-stranded DNA binding (molecular function, GO:0003697)
- AGOS_AGR101C: enables, ISS

snRNA pseudouridine synthase activity (molecular function, GO:0106032)
- PUS1 (tRNA pseudouridine synthase 1): enables, ISS

snoRNA binding (molecular function, GO:0030515)
- NOP14 (Probable nucleolar complex protein 14): enables, ISS

squalene monooxygenase activity (molecular function, GO:0004506)
- ERG1 (Squalene monooxygenase): enables, ISS

sterol 3-beta-glucosyltransferase activity (molecular function, GO:0016906)
- ATG26 (Sterol 3-beta-glucosyltransferase): enables, ISS

superoxide dismutase activity (molecular function, GO:0004784)
- SOD1 (Superoxide dismutase [Cu-Zn]): enables, ISS

tRNA (guanosine(9)-N1)-methyltransferase activity (molecular function, GO:0052905)
- TRM10 (tRNA (guanine(9)-N1)-methyltransferase): enables, ISS

tRNA binding (molecular function, GO:0000049)
- NCS6 (Cytoplasmic tRNA 2-thiolation protein 1): enables, ISS

tRNA guanylyltransferase activity (molecular function, GO:0008193)
- THG1 (tRNA(His) guanylyltransferase): enables, ISS

tRNA pseudouridine synthase activity (molecular function, GO:0106029)
- PUS1: enables, ISS

thiol oxidase activity (molecular function, GO:0016972)
- ERO1: enables, ISS

threonine synthase activity (molecular function, GO:0004795)
- THR4: enables, ISS

ubiquinone binding (molecular function, GO:0048039)
- SDH4: enables, ISS

ubiquitin protein ligase activity (molecular function, GO:0061630)
- RAD5: enables, ISS
- RAD18 (Postreplication repair E3 ubiquitin-protein ligase RAD18): enables, ISS

zinc ion binding (molecular function, GO:0008270)
- ADL233W: enables, ISS
- HEM2: enables, ISS
- CYM1 (Presequence protease, mitochondrial): enables, ISS

ER to Golgi ceramide transport (biological process, GO:0035621)
- SVF1: involved in, ISS

GMP biosynthetic process (biological process, GO:0006177)
- GUA1: involved in, ISS

attachment of spindle microtubules to kinetochore (biological process, GO:0008608)
- HSK3 (DASH complex subunit HSK3): involved in, ISS
- SPC19 (DASH complex subunit SPC19): involved in, ISS
- DAD1 (DASH complex subunit DAD1): involved in, ISS
- DAD4 (DASH complex subunit DAD4): involved in, ISS
- DAD2 (DASH complex subunit DAD2): involved in, ISS
- SPC34 (DASH complex subunit SPC34): involved in, ISS
- DUO1 (DASH complex subunit DUO1): involved in, ISS
- DAM1 (DASH complex subunit DAM1): involved in, ISS
- DAD3 (DASH complex subunit DAD3): involved in, ISS

canonical glycolysis (biological process, GO:0061621)
- PGI1: involved in, ISS

dolichol-linked oligosaccharide biosynthetic process (biological process, GO:0006488)
- ALG1: involved in, ISS
- RFT1 (Man(5)GlcNAc(2)-PP-dolichol translocation protein RFT1): involved in, ISS
- ALG8: involved in, ISS

double-strand break repair via classical nonhomologous end joining (biological process, GO:0097680)
- LIG4: involved in, ISS

error-free postreplication DNA repair (biological process, GO:0042275)
- RAD5: involved in, ISS

glucose 6-phosphate metabolic process (biological process, GO:0051156)
- PGI1: involved in, ISS

glycolipid translocation (biological process, GO:0034203)
- RFT1: involved in, ISS

heme biosynthetic process (biological process, GO:0006783)
- HEM2: involved in, ISS

homologous chromosome orientation in meiotic metaphase I (biological process, GO:0031619)
- KRE28 (Outer kinetochore KNL1 complex subunit KRE28): involved in, ISS

iron-sulfur cluster assembly (biological process, GO:0016226)
- NAR1: involved in, ISS

mRNA splicing, via spliceosome (biological process, GO:0000398)
- CWC15: involved in, ISS

mitochondrial electron transport, succinate to ubiquinone (biological process, GO:0006121)
- AER200C (Succinate dehydrogenase assembly factor 2, mitochondrial): involved in, ISS

mitochondrial magnesium ion transmembrane transport (biological process, GO:0045016)
- MRS2: involved in, ISS

mitotic sister chromatid biorientation (biological process, GO:1990758)
- HSK3: involved in, ISS
- SPC19: involved in, ISS
- DAD1: involved in, ISS
- DAD4: involved in, ISS
- ASK1 (DASH complex subunit ASK1): involved in, ISS
- DAD2: involved in, ISS
- NDC80: involved in, ISS
- SPC34: involved in, ISS
- DUO1: involved in, ISS
- DAM1: involved in, ISS
- DAD3: involved in, ISS

mitotic spindle elongation (spindle phase three) (biological process, GO:0061805)
- CIN8 (Kinesin-like protein CIN8): involved in, ISS

peptide catabolic process (biological process, GO:0043171)
- ADL233W: involved in, ISS

protein N-linked glycosylation (biological process, GO:0006487)
- RFT1: involved in, ISS
- ALG8: involved in, ISS

protein histidyl modification to diphthamide (biological process, GO:0017183)
- DPH3: involved in, ISS
- CBR1: involved in, ISS
- DPH5 (Diphthine methyl ester synthase): involved in, ISS
- DPH1: involved in, ISS
- DPH2: involved in, ISS

protein localization to membrane (biological process, GO:0072657)
- YPT35: involved in, ISS

protein maturation (biological process, GO:0051604)
- YAE1 (Protein YAE1): involved in, ISS

protein transport along microtubule to mitotic spindle pole body (biological process, GO:1990976)
- HSK3: involved in, ISS
- SPC19: involved in, ISS
- DAD1: involved in, ISS
- DAD4: involved in, ISS
- ASK1: involved in, ISS
- DAD2: involved in, ISS
- SPC34: involved in, ISS
- DUO1: involved in, ISS
- DAM1: involved in, ISS
- DAD3: involved in, ISS

protein-FAD linkage (biological process, GO:0018293)
- AER200C: involved in, ISS

proteolysis (biological process, GO:0006508)
- CYM1: involved in, ISS

rRNA processing (biological process, GO:0006364)
- GRC3: involved in, ISS

regulation of meiosis I spindle assembly checkpoint (biological process, GO:1905325)
- KRE28: involved in, ISS

replication fork reversal (biological process, GO:0071932)
- RAD5: involved in, ISS

ribosomal small subunit biogenesis (biological process, GO:0042274)
- NOP14: involved in, ISS

sister chromatid biorientation (biological process, GO:0031134)
- SPC24 (Probable kinetochore protein SPC24): involved in, ISS

sphingolipid biosynthetic process (biological process, GO:0030148)
- TSC10: involved in, ISS

tRNA modification (biological process, GO:0006400)
- THG1: involved in, ISS

tRNA processing (biological process, GO:0008033)
- THG1: involved in, ISS

tRNA thio-modification (biological process, GO:0034227)
- NCS2 (Cytoplasmic tRNA 2-thiolation protein 2): involved in, ISS
- NCS6: involved in, ISS

tRNA wobble base 5-methoxycarbonylmethyl-2-thiouridinylation (biological process, GO:0002926)
- DPH3: involved in, ISS
- CBR1: involved in, ISS

tRNA wobble uridine modification (biological process, GO:0002098)
- NCS2: involved in, ISS
- NCS6: involved in, ISS

transcription initiation-coupled chromatin remodeling (biological process, GO:0045815)
- SWR1: involved in, ISS

translesion synthesis (biological process, GO:0019985)
- RAD5: involved in, ISS

2-(3-amino-3-carboxypropyl)histidine synthase complex (cellular component, GO:0120513)
- DPH1: part of, ISS
- DPH2: part of, ISS

DASH complex (cellular component, GO:0042729)
- HSK3: part of, ISS
- SPC19: part of, ISS
- DAD1: part of, ISS
- DAD4: part of, ISS
- ASK1: part of, ISS
- DAD2: part of, ISS
- SPC34: part of, ISS
- DUO1: part of, ISS
- DAM1: part of, ISS
- DAD3: part of, ISS

Golgi apparatus (cellular component, GO:0005794)
- APL5 (AP-3 complex subunit delta): located in, ISS
- APM3 (AP-3 complex subunit mu): located in, ISS
- APL6 (AP-3 complex subunit beta): located in, ISS
- APS3 (AP-3 complex subunit sigma): located in, ISS

Golgi membrane (cellular component, GO:0000139)
- YOP1 (Protein YOP1): located in, ISS
- ATG9 (Autophagy-related protein 9): located in, ISS

Knl1/Spc105 complex (cellular component, GO:0180019)
- KRE28: part of, ISS

Ndc80 complex (cellular component, GO:0031262)
- NUF2: part of, ISS
- SPC24: part of, ISS
- SPC25 (Probable kinetochore protein SPC25): part of, ISS
- NDC80: part of, ISS

Set1C/COMPASS complex (cellular component, GO:0048188)
- SET1: part of, ISS

cell tip (cellular component, GO:0051286)
- SPA2 (Scaffold protein spa2): located in, IDA PMID:12937275

chromosome (cellular component, GO:0005694)
- RAD5: located in, ISS
- ESA1: located in, ISS
- POB3 (FACT complex subunit POB3): located in, ISS
- SPT6 (Transcription elongation factor SPT6): located in, ISS
- SET5: located in, ISS

cis-Golgi network membrane (cellular component, GO:0033106)
- SVF1: located in, ISS

cytoplasm (cellular component, GO:0005737)
- BCP1 (Protein BCP1): located in, ISS
- GLR1: located in, ISS
- TRM10: located in, ISS
- GLC3: located in, ISS
- PGK1: located in, ISS
- AGL188W: located in, ISS
- SFH5 (Phosphatidylinositol transfer protein SFH5): located in, ISS
- DEF1 (RNA polymerase II degradation factor 1): located in, ISS
- ADL233W: located in, ISS
- ATG26: located in, ISS
- BUD32: located in, ISS
- YAE1: located in, ISS
- ATG13 (Autophagy-related protein 13): located in, ISS
- GDE1: located in, ISS
- CTR86 (Ataxin-10 homolog): located in, ISS
- SSB1: located in, ISS
- SVF1: located in, ISS
- ATG1: located in, ISS
- DPH1: located in, ISS
- DUS3: located in, ISS
- RMT2 (Protein arginine N-methyltransferase 2): located in, ISS
- RLP24 (Ribosome biogenesis protein RLP24): located in, ISS
- CPA1: located in, ISS
- MRT4 (Ribosome assembly factor mrt4): located in, ISS
- TEF3: located in, ISS
- ELC1 (Elongin-C): located in, ISS
- SHE2 (SWI5-dependent HO expression protein 2): located in, ISS
- EFT1: located in, ISS
- RPL11 (Large ribosomal subunit protein uL5): located in, ISS
- PNO1 (Pre-rRNA-processing protein PNO1): located in, ISS
- DTD1: located in, ISS
- SET5: located in, ISS
- ATG4 (Probable cysteine protease ATG4): located in, ISS
- AMN1 (Antagonist of mitotic exit network protein 1): located in, ISS
- SOD1: located in, ISS
- TRR1 (Thioredoxin reductase): located in, ISS
- DPH2: located in, ISS
- CPA2: located in, ISS

cytoplasmic side of endoplasmic reticulum membrane (cellular component, GO:0098554)
- ALG1: is active in, ISS

cytoplasmic vesicle membrane (cellular component, GO:0030659)
- APM3: located in, ISS
- ATG9: located in, ISS
- APS3: located in, ISS

cytosol (cellular component, GO:0005829)
- NCS2: located in, ISS
- NCS6: located in, ISS

endoplasmic reticulum lumen (cellular component, GO:0005788)
- KAR2: located in, ISS

endoplasmic reticulum membrane (cellular component, GO:0005789)
- YOP1: located in, ISS
- SPC1 (Signal peptidase complex subunit 1): located in, ISS
- SFH5: located in, ISS
- ALG2: located in, ISS
- DGA1: located in, ISS
- ALG3: located in, ISS
- SEC11: located in, ISS
- ERO1: located in, ISS
- ATG2 (Autophagy-related protein 2): located in, ISS
- SVF1: located in, ISS
- ALG1: located in, ISS
- TSC10: located in, ISS
- DGK1: located in, ISS
- ALG14 (UDP-N-acetylglucosamine transferase subunit ALG14): located in, ISS
- ATG9: located in, ISS
- RFT1: located in, ISS
- ALG11: located in, ISS
- ALG8: located in, ISS; is active in, ISS
- ERG1: located in, ISS
- ERF4 (Ras modification protein ERF4): located in, ISS
- ALG10: located in, ISS
- ERF2: located in, ISS

endosome membrane (cellular component, GO:0010008)
- SNX4 (Sorting nexin-4): located in, ISS
- YPT35: located in, ISS

glyoxysome (cellular component, GO:0009514)
- ICL1: located in, ISS

kinetochore (cellular component, GO:0000776)
- KRE28: located in, ISS

lipid droplet (cellular component, GO:0005811)
- DGA1: located in, ISS

membrane (cellular component, GO:0016020)
- ATG26: located in, ISS

mitochondrial inner membrane (cellular component, GO:0005743)
- RMD9 (RNA-binding protein RMD9, mitochondrial): located in, ISS
- COX16 (Cytochrome c oxidase assembly protein COX16, mitochondrial): located in, ISS
- COX9 (Cytochrome c oxidase subunit 9, mitochondrial): located in, ISS
- TIM22 (Mitochondrial import inner membrane translocase subunit TIM22): located in, ISS
- LPE10 (Mitochondrial inner membrane magnesium transporter LPE10): located in, ISS
- ATM1 (Iron-sulfur clusters transporter ATM1, mitochondrial): located in, ISS
- MRS2: located in, ISS
- COX1: located in, ISS
- INA17 (Inner membrane assembly complex subunit 17): located in, ISS
- QCR7 (Cytochrome b-c1 complex subunit 7): located in, ISS
- COB (Cytochrome b): located in, ISS
- COX3: located in, ISS
- COX2: located in, ISS
- QCR2 (Cytochrome b-c1 complex subunit 2, mitochondrial): located in, ISS
- SDH4: located in, ISS

mitochondrial intermembrane space (cellular component, GO:0005758)
- CYM1: located in, ISS
- COX19 (Cytochrome c oxidase assembly protein COX19): located in, ISS

mitochondrial matrix (cellular component, GO:0005759)
- CAF17 (Iron-sulfur cluster assembly factor IBA57 homolog, mitochondrial): located in, ISS
- ISU1 (Iron sulfur cluster assembly protein 1, mitochondrial): located in, ISS
- AER200C: located in, ISS
- ETR1: located in, ISS
- CYM1: located in, ISS
- HEM1: located in, ISS
- AFR704W (Succinate dehydrogenase assembly factor 3, mitochondrial): located in, ISS

mitochondrial outer membrane (cellular component, GO:0005741)
- GEM1 (Mitochondrial Rho GTPase 1): located in, ISS
- CBR1: located in, ISS

mitochondrion (cellular component, GO:0005739)
- GLR1: located in, ISS
- COQ9 (Ubiquinone biosynthesis protein COQ9, mitochondrial): located in, ISS
- SHE10 (Outer spore wall assembly protein SHE10): located in, ISS
- PGK1: located in, ISS
- NFS1: located in, ISS
- CCM1 (Mitochondrial 15S rRNA processing factor CCM1): located in, ISS
- PUS5: located in, ISS

nuclear membrane (cellular component, GO:0031965)
- DGK1: located in, ISS
- ALG14: located in, ISS

nucleolus (cellular component, GO:0005730)
- NOP14: located in, ISS

nucleus (cellular component, GO:0005634)
- BCP1: located in, ISS
- PUS1: located in, ISS
- CWC15: located in, ISS
- RAI1: located in, ISS
- HSK3: located in, ISS
- KRE28: located in, ISS
- TRM10: located in, ISS
- RAD5: located in, ISS
- RPB1 (DNA-directed RNA polymerase II subunit RPB1): located in, ISS
- AGL188W: located in, ISS
- TRM6 (tRNA (adenine(58)-N(1))-methyltransferase non-catalytic subunit TRM6): located in, ISS
- ESA1: located in, ISS
- DEF1: located in, ISS
- ADL233W: located in, ISS
- POB3: located in, ISS
- SPC19: located in, ISS
- SPT6: located in, ISS
- DAD1: located in, ISS
- NFS1: located in, ISS
- BUD32: located in, ISS
- SFH1 (Chromatin structure-remodeling complex subunit SFH1): located in, ISS
- IPI3 (Pre-rRNA-processing protein IPI3): located in, ISS
- YAE1: located in, ISS
- DAD4: located in, ISS
- ASK1: located in, ISS
- DAD2: located in, ISS
- SPC24: located in, ISS
- SVF1: located in, ISS
- DUS3: located in, ISS
- SPC25: located in, ISS
- RMT2: located in, ISS
- RLP24: located in, ISS
- ELC1: located in, ISS
- SHE2: located in, ISS
- LIG4: located in, ISS
- CSE4 (Histone H3-like centromeric protein CSE4): located in, ISS
- SPC34: located in, ISS
- RPL11: located in, ISS
- RIX1 (Pre-rRNA-processing protein RIX1): located in, ISS
- RAD18: located in, ISS
- TRM61 (tRNA (adenine(58)-N(1))-methyltransferase catalytic subunit TRM61): located in, ISS
- CHL1: located in, ISS
- SET5: located in, ISS
- ATG4: located in, ISS
- AMN1: located in, ISS
- IPI1 (Pre-rRNA-processing protein IPI1): located in, ISS
- DUO1: located in, ISS
- DAM1: located in, ISS
- MPH1: located in, ISS
- DAD3: located in, ISS

peroxisomal matrix (cellular component, GO:0005782)
- PEX5 (Peroxisomal targeting signal receptor): located in, ISS

peroxisomal membrane (cellular component, GO:0005778)
- ANT1 (Peroxisomal adenine nucleotide transporter 1): located in, ISS
- PEX6: located in, ISS

peroxisome (cellular component, GO:0005777)
- LYS1: located in, ISS
- PEX21 (Peroxisomal protein PEX21): located in, ISS

phagophore assembly site (cellular component, GO:0000407)
- ATG13: located in, ISS
- ATG4: located in, ISS

phagophore assembly site membrane (cellular component, GO:0034045)
- SNX4: located in, ISS
- ATG2: located in, ISS
- ATG16 (Autophagy protein 16): located in, ISS
- ATG1: located in, ISS
- ATG9: located in, ISS

respiratory chain complex II (succinate dehydrogenase) (cellular component, GO:0045273)
- SDH4: part of, ISS

site of polarized growth (cellular component, GO:0030427)
- SPA2: located in, IDA PMID:12937275

vacuolar membrane (cellular component, GO:0005774)
- VMA9 (V-type proton ATPase subunit e): located in, ISS
- AGL209W (Vacuolar membrane protease): located in, ISS
- VMA11 (V-type proton ATPase subunit c'): located in, ISS
- PPN1: located in, ISS
- ATG8 (Autophagy-related protein 8): located in, ISS
- YPT35: located in, ISS
- VMA1 (V-type proton ATPase catalytic subunit A): located in, ISS

vacuolar proton-transporting V-type ATPase, V1 domain (cellular component, GO:0000221)
- VMA1: part of, ISS

vesicle (cellular component, GO:0031982)
- CCZ1 (Vacuolar fusion protein CCZ1): located in, ISS
